Organism: Caenorhabditis elegans
Source: Gene Ontology annotations
Aspect: cellular component
Evidence codes: IBA biological aspect of ancestor; IEA electronic annotation

Genes annotated directly (2):
- cku-70 (Ku domain-containing protein): part of, IEA; IBA
- cku-80 (ATP-dependent DNA helicase II subunit 2;Ku C-terminal domain-containing protein;Ku_PK_bind domain-containing protein): part of, IEA; IBA

GO term: Ku70:Ku80 complex
Heterodimeric protein complex composed of a 70 kDa and a 80 kDa subunit, binds DNA through a channel formed by the heterodimer. Functions in DNA double stranded break repair, chromosome maintenance, transcription regulation, V(D)J recombination, and activation of DNA-PK.
Identifier: GO:0043564
Synonyms: Ku70:Ku80 heterodimer
Parent terms: is a nuclear protein-containing complex
